Organism: Rattus norvegicus
Source: MSigDB C2, Enrichment Map gene sets
Note: members projected from human orthologs

Genes (18):
- Sae1 (SUMO1 activating enzyme subunit 1)
- Rbx1 (ring-box 1)
- Cul1 (cullin 1)
- Edem1 (ER degradation enhancing alpha-mannosidase like protein 1)
- Uba2 (ubiquitin-like modifier activating enzyme 2)
- Ube2i (ubiquitin-conjugating enzyme E2I)
- Man1a1 (mannosidase, alpha, class 1A, member 1)
- Man2a2 (mannosidase, alpha, class 2A, member 2)
- Sec61a1 (SEC61 translocon subunit alpha 1)
- Uggt1 (UDP-glucose glycoprotein glucosyltransferase 1)
- Skp1 (S-phase kinase-associated protein 1)
- Mogs (mannosyl-oligosaccharide glucosidase)
- Canx (calnexin)
- Man2c1 (mannosidase, alpha, class 2C, member 1)
- Fbxo2 (F-box protein 2)
- Man1c1 (mannosidase, alpha, class 1C, member 1)
- Man2b1 (mannosidase, alpha, class 2B, member 1)
- Man1a2 (mannosidase, alpha, class 1A, member 2)

Pathway: BIOCARTA_ERAD_PATHWAY
